neurotransmitter receptor transport to postsynaptic membrane
Mus musculus, Gene Ontology annotations

The directed movement of neurotransmitter receptor to the postsynaptic membrane in transport vesicles.

Identifier: GO:0098969
Parent terms: is a receptor localization to synapse; is a neurotransmitter receptor transport to plasma membrane; is a regulation of postsynaptic membrane neurotransmitter receptor levels; is a protein localization to postsynaptic membrane; is a establishment of protein localization to postsynaptic membrane
Child terms with annotated genes: neurotransmitter receptor transport, endosome to postsynaptic membrane (9); exocytic insertion of neurotransmitter receptor to postsynaptic membrane (7)
Aspect: biological process
Evidence codes: IBA biological aspect of ancestor; IDA direct assay; IEA electronic annotation; IEP expression pattern; IMP mutant phenotype; ISO sequence orthology

Genes annotated directly (6):
- Sacm1l (SAC1 suppressor of actin mutations 1-like (yeast)): involved in, ISO
- Dlg3 (discs large MAGUK scaffold protein 3): involved in, ISO
- Clstn1 (calsyntenin 1): involved in, IDA (occurs in glutamatergic synapse; occurs in hippocampal formation) PMID:24966372; IEP (occurs in glutamatergic synapse; occurs in hippocampal formation) PMID:24966372; IMP (occurs in glutamatergic synapse; occurs in hippocampal formation) PMID:24966372
- Rab8a (RAB8A, member RAS oncogene family): involved in, IBA; ISO; IEA
- Mylk (myosin, light polypeptide kinase): involved in, IDA (occurs in hippocampal formation) PMID:26330558
- Mapk10 (mitogen-activated protein kinase 10): involved in, ISO

Further genes annotated to more specific terms (14):
- Scrib (scribbled planar cell polarity)
- Grip1 (glutamate receptor interacting protein 1)
- Snap47 (synaptosomal-associated protein, 47)
- Vamp4 (vesicle-associated membrane protein 4)
- Snap23 (synaptosomal-associated protein 23)
- Lrrc7 (leucine rich repeat containing 7)
- Nsg1 (neuron specific gene family member 1)
- Vamp2 (vesicle-associated membrane protein 2)
- Grip2 (glutamate receptor interacting protein 2)
- Exoc4 (exocyst complex component 4)
- Stx3 (syntaxin 3)
- Vps35 (VPS35 retromer complex component)
- Stx4a (syntaxin 4A (placental))
- Rab11a (RAB11A, member RAS oncogene family)
